Organism: Homo sapiens
Source: Enrichr library Reactome Pathways 2024
Set type: genes taking part in a curated pathway
Resource: https://reactome.org/download-data

Genes (761):
BOP1, DDX5, MRM3, CHTOP, CSNK1E, PCF11, 28S RRNA, PSMA3, PPP2CA, RPL28, TRMT61A, NUP58, CNOT2, HBS1L, LRPPRC, SRSF3, SF3B4, RPS4Y1, PSMA2, RRP1, IGF2BP1, AKT1, OSGEP, RPP40, ZFP36,
PSMD12, EIF4A2, CPSF2, PRPF4, SMNDC1, PSMB4, PSMD1, NCBP1, MT-TY, PSMB7, GTF2F2, UTP20, WDR36, RBM25, CPSF7, SYMPK, GTF2H1, NUP35, RPL38, PPIL1, RPL14, EIF4A1, SF3B6, CSTF2, SNRNP48,
MT-RNR2, PSMD2, RBM22, RPLP0, YWHAB, PAN2, RIOK3, RPL34, PSMC4, CNOT6, DDX41, RPS26, RPL32, TRMT10C, RPL13, MT-ND5, ELAC2, RPL35, TPR, NUP155, MT-TD, GRSF1, NOL9, POLR2F, TUT7,
RPL37A, PSMC1, RPS18, SNRPC, PARN, POLR2L, PUS3, QTRT1, MT-TS1, RTCB, PPP2R1A, APOBEC4, POP7, RPL18A, U2AF1L4, ZRSR2, UTP3, DHX16, LSM1, ELAVL1, PSMA5, ZNF830, TYW3, GSPT1, MT-TS2,
BYSL, POLR2A, RBM28, MT-TT, MT-TA, MT-TQ, RPL35A, RIOK2, RPL41, APOBEC2, PSMC6, POLR2H, CWC27, RPL10A, RIOK1, PES1, RANBP2, NOL11, FASTKD2, ALKBH8, SEH1L, RPS20, NSRP1, TYW1, CTNNBL1,
RPP25, PRPF8, LAGE3, NUP210, SNRPA, THOC5, NUCLEOLIN, MAPK11, NOP58, SLIRP, PUS7, RPS11, GEMIN6, MT-TL1, RPS23, U2SURP, MT-TV, GTPBP3, GTF2H2, RPSA, SDE2, PAN3, SART1, GPKOW, RPS5,
APOBEC3C, MT-TC, MRM2, SRSF8, RPL11, DKC1, NUP188, SRSF10, APOBEC3A, LSM5, SEM1, UBB, FTSJ3, RPL23, SNRPD2, RAE1, NOB1, PPIL2, CDC40, DIMT1, CPSF1, MRM1, TSLIG1, SRRT, RPS24,
LSM6, NUP98, MT-TP, SNW1, NOP56, FAM50A, WBP4, GEMIN2, TNFSF13, POP5, RBM5, DDX23, RBM10, FCF1, GCFC2, ADRM1, GNL3, WDR75, MAPK14, LSM11, TRMU, NUP62, NUP93, PUS1, RPL3L,
WDR70, EIF4E, POP1, GTF2F1, PTBP1, PRPF18, MT-CO3, RPL31, NUP88, CNOT10, WDR18, SLBP, AAAS, POM121, PABPC1, URM1, SRSF11, WDR43, SMG5, ADAT2, PRMT5, RBM8A, NUP42, NHP2, MAPKAPK2,
MT-ND4, SNRPG, CNOT4, PDCD7, MPHOSPH6, NXT1, EXOSC2, TSLIG2, TYW5, DCPS, PSMC2, SNU13, POLR2K, USP39, ISY1, DDX20, RPL37, NUP85, TYW2, RPL7, SRSF7, H19, SNRNP40, RPS7, RPS3,
RPL5, MAGOH, RNPC3, 5S RRNA, C9orf78, RPP21, NUP133, DUS2, TRIT1, FAU, MT-TH, EDC3, RPS4X, SMG1, FASTKD5, RRP9, DDX21, HNRNPM, HNRNPH1, EXOSC9, PAIP1, GEMIN4, METTL14, RPS4Y2, RBM39,
HNRNPR, MT-ND3, IK, PSMD13, GAR1, NXF1, RPS17, TPRKB, NDC1, BMS1, SNORD3A, LSM7, DIS3, TRDMT1, NUP107, IGF2BP2, RPL36AL, PCBP2, CACTIN, MT-ND4L, CASC3, FASTKD4, RNU4ATAC, BUD31, MNAT1,
CNOT7, XRN1, CDC5L, KHSRP, NUDT21, THOC6, NIP7, NOP2, XRN2, IMP3, UBC, NKAP, SNIP1, MT-TW, CWC15, IGF2BP3, TSLIG3B, SMU1, UTP18, SMG6, LTV1, U2AF2, HSD17B10, SNRPF, EMG1,
HNRNPD, RPS10, SEC13, UPF2, RBM17, SARNP, RNA45S5, RPS27L, RPL12, ANP32A, TCERG1, EPRS1, LSM8, CPSF3, POLR2G, RPL13A, THOC7, MT-TR, SYF2, MT-TL2, HNRNPH2, MT-TM, DDX47, EXOSC3, PCBP1,
STEEP1, TP53RK, PPP2R2A, ZMAT5, RRP36, WBP11, A1CF, FIP1L1, RPPH1, NOL6, CDKAL1, SRRM2, CDK7, UTP14C, SF3B1, DHX15, MT-TE, POLR2B, LUC7L3, ALYREF, RNMT, NSUN2, THUMPD1, SKIC8, RPL3,
CWC25, EXOSC5, SNRNP27, CTU1, SF3B3, ADAT1, TSEN2, MT-ATP8, PSMD6, DNAJC8, CNOT11, DCP1A, DCAF13, RPL6, POLR2E, NUP214, UTP4, CSNK1D, MT-CO2, SKIC3, PSMD11, SNRNP70, UBL5, RPLP1, ZFP36L1,
GLE1, UTP15, UPF3A, NXF2, SNUPN, RPS3A, PUF60, RPS19, FAM32A, MPHOSPH10, PSMC3, MT-TG, PNRC2, HNRNPA3, RPL22L1, RPL17, PLRG1, RPP14, RNPS1, RPL21, SRSF2, GEMIN5, TGS1, SET, LENG1,
XPO1, MT-CYB, RPS8, TSR3, ZCRB1, BUD23, DDX52, XAB2, EBNA1BP2, RPL39, TRMT5, EXOSC8, EXOSC4, RPL26, EDC4, RPS9, SF3A1, UPF1, SUPV3L1, RPL15, PNO1, POLR2D, SENP3, PPIL4, GTF2H3,
GTF2H5, HTATSF1, MFAP1, RPL36, RNU12, NAT10, RPL27, NUP50, LSM2, MAGOHB, PSMD8, TNPO1, CWF19L2, RPS25, RBMX2, WDR3, HNRNPU, PSMB3, RPS12, CHERP, SF3A2, NUP153, EIF4B, RPLP2, RPS14,
TSEN34, UBA52, POLR2J, ZMAT2, RPL29, SF3B2, MT-ND6, UPF3B, ACTB, PSMA1, RPP38, RPS27A, DHX37, RPL8, THADA, MT-ND1, EXOSC7, CSTF1, UTP11, PSMB1, SRSF6, CNOT1, NUP43, NSUN6, PABPN1,
RPP30, SF1, EXOSC6, MT-RNR1, PSMB6, ADAT3, DDX49, TEX10, PRPF3, NT5C3B, APOBEC3B, XPOT, SMG8, CD44, MTREX, CTU2, NUP205, TBL3, NUP160, TRMT10A, WDR12, RPL27A, APOBEC3H, ZC3H11A, TRMT44,
UTP25, SLU7, DCP2, FYTTD1, THOC3, PSMB5, HNRNPA1, RCL1, SRRM1, HNRNPF, ISG20L2, SAP18, FUS, FASTK, PRORP, LSM3, POLDIP3, GEMIN8, MT-TK, MT-TI, DDX42, TSEN15, SNRPB, PRPF19, WDR46,
DHX35, LAS1L, RPL7A, PRPF38A, DHX8, PNPT1, PRPF6, NUP54, DDX46, CSTF2T, EXOSC10, SRSF4, KRR1, TRMT9B, RPL10, MT-TF, REXO2, CNOT8, WDR77, METTL1, RPS16, TRMT112, ACIN1, RPL4, DDX39A,
TRMT11, CCNH, POLR2C, RPL30, QTRT2, RNU11, GPRC5A, RRP7A, PRPF31, C1D, PDCD11, CNOT12, SNRPD3, PSMA6, RPS2, RPL10L, TXNL4A, SKIC2, CCAR1, CWC22, HSBP1, PPIL3, THOC2, MTO1, DDX6,
SRSF1, RPL24, POLR2I, TSEN54, SRSF5, EXOSC1, YWHAZ, RPS28, CNOT6L, HSPA1A, RPL9, PRPF40A, SNRPD1, LUZP4, RPL18, CCDC12, MTERF4, SMG9, WDR33, FTSJ1, PHAX, SNRPE, NUP37, RPL23A, ADAR,
TRMT1, RPL19, FBL, TRA2B, TFB1M, PRKCD, RPS21, CPSF4, TRNT1, SNRPB2, PSMA7, RNF113A, HEATR1, LSM10, PHF5A, RPL36A, LSM4, PRP4K, BCAS2, ADARB1, EFTUD2, SUPT5H, PPIG, ENPP2, RPS15A,
SNRPN, TSR1, PSMA4, EIF4G1, CNOT3, NSUN4, CSTF3, PPP1R8, SMG7, WTAP, SF3B5, THG1L, SRSF9, SNRPA1, RPL39L, HNRNPA2B1, RPS15, PRCC, CRNKL1, MYC, HNRNPK, RAN, GPATCH1, ERCC3, PPIE,
PSMD3, POP4, MT-CO1, ETF1, IMP4, REP, NCBP2, IGF2, DHX38, PSMD7, PQBP1, TFIP11, UTP14A, PSMD14, RBM7, SRSF12, RBMX, EIF4A3, PNN, CPSF6, TRMT13, MT-ND2, SNRNP35, UTP6, CNOT9,
CLP1, TRMT6, DHX9, PRKRIP1, SNRNP200, SNRNP25, PATL1, PRKCA, ERCC2, PPIH, PELP1, NOP14, RPL26L1, RPL22, BUD13, U2AF1, WDR4, RPS29, ZNF473, RPS13, METTL3, CLNS1A, PPWD1, NOL12, THOC1,
DDX1, MT-TN, SUGP1, PAPOLA, HNRNPL, PWP2, GSPT2, HSPA8, DCP1B, SF3A3, APOBEC1, YJU2, RPS27, POM121C, RNGTT, PSMB2, RTRAF, NOP10, ERI1, AQR, MT-ATP6, LCMT2, RBM42, GEMIN7, TUT4,
SMN1, HNRNPC, DDX39B, PSMC5, 18S RRNA, RPS6, NOC4L, YBX1, GTF2H4, TRMT61B, 5.8S RRNA

Gene set: Metabolism Of RNA
